Compound: PD186765
Species: Homo sapiens
Database: Probes & Drugs

Targets (4):
- ADORA1 (adenosine A1 receptor): cellular pActivity 7.84
- ADORA2A (adenosine A2a receptor): cellular pActivity 7.08
- ADORA2B (adenosine A2b receptor): cellular pActivity 7.12
- ADORA3 (adenosine A3 receptor): cellular pActivity 7.5
